vertical bristle
Drosophila melanogaster, FlyBase phenotype annotations (phenotypic class, or the anatomical structure affected)

Bristle of the posterior dorsal head, close to the eye (Eichler et al., 2024). There are usually four of these on each side, two larger and two smaller (Eichler et al., 2024).

Identifier: FBbt:00004121
Synonyms: vertical seta; Vt bristle
Parent terms: is a adult head bristle; is a macrochaeta; part of vertex
Child terms with annotated genes: vertical bristle 1 (6); vertical bristle 2 (12)

Genes whose perturbation gives this phenotype (6):
- mir-bft (bereft): mir-bft<6> PMID:12019237; mir-bft<225> PMID:12019237; mir-bft<24> PMID:12019237
- CtBP (C-terminal Binding Protein): CtBP<87De-10> (somatic clone - Minute background, increased number) PMID:20730908
- pyd (polychaetoid): pyd<66>
- gig (gigas): gig<109> (somatic clone) PMID:9437021
- sc (scute): sc<Hw-59g>; sc<Fah>; sc<3>
- ss (spineless): ss<37b>

Further genes annotated to more specific terms (11):
ptc, H, Ubx, wds, pnr, pb, dwg, Zw10, Fas2, eya, rst
